patchy
Homo sapiens, Harmonizome dataset GeneRIF Biological Term Annotations

Set type: biological term
Association: gene-biological term associations from literature-supported statements describing functions of genes
Measurement: association by literature curation

Genes (7):
- AQP4 (aquaporin 4)
- CDKN2A (cyclin dependent kinase inhibitor 2A)
- HSPD1 (heat shock protein family D (Hsp60) member 1)
- IL1RN (interleukin 1 receptor antagonist)
- S100A6 (S100 calcium binding protein A6)
- SFTPC (surfactant protein C)
- TNF (tumor necrosis factor)
